# ICA-27243

Organism: Homo sapiens
Source: Probes & Drugs

Targets (4):
- KCNQ1 (potassium voltage-gated channel subfamily Q member 1): cellular pActivity 4.39
- KCNQ3 (potassium voltage-gated channel subfamily Q member 3): biochemical pActivity 6.34; cellular pActivity 6.42
- KCNQ2 (potassium voltage-gated channel subfamily Q member 2): activator; biochemical pActivity 6.3
- KCNE1 (potassium voltage-gated channel subfamily E regulatory subunit 1): cellular pActivity 4.39
